negative regulation of division septum assembly
Candida parapsilosis CDC317, Gene Ontology annotations

Any process that decreases the frequency, rate or extent of division septum formation. division septum formation is he assembly and arrangement of a septum that spans the plasma membrane interface between progeny cells following cytokinesis.

Identifier: GO:0010974
Synonyms: negative regulation of division septum formation
Parent terms: is a regulation of division septum assembly; is a negative regulation of cell septum assembly
Regulates: negatively regulates division septum assembly
Child terms with annotated genes: negative regulation of mitotic division septum assembly (1)
Aspect: biological process
Evidence codes: IEA electronic annotation

Genes annotated directly (1):
- BUB2 (Bub2p): acts upstream of or within, IEA

Further genes annotated to more specific terms (1):
CDC28
